Organism: Homo sapiens
Source: miEAA, GO Annotations indirect mature

microRNAs (179):
hsa-miR-4735-3p, hsa-miR-6879-5p, hsa-miR-3120-3p, hsa-miR-4528, hsa-miR-1233-5p, hsa-miR-19b-3p, hsa-miR-7856-5p, hsa-miR-2276-5p, hsa-miR-4251, hsa-miR-522-3p, hsa-miR-4639-5p, hsa-miR-1253, hsa-miR-646, hsa-miR-30c-2-3p, hsa-miR-6797-3p, hsa-miR-4491, hsa-miR-296-3p, hsa-miR-943, hsa-miR-299-5p, hsa-miR-3136-5p, hsa-miR-4469, hsa-miR-4743-3p, hsa-miR-6833-3p, hsa-miR-4287, hsa-miR-7113-3p,
hsa-miR-4685-3p, hsa-miR-6729-5p, hsa-miR-16-5p, hsa-miR-3686, hsa-miR-6076, hsa-miR-5003-3p, hsa-miR-449a, hsa-miR-6512-3p, hsa-miR-4649-5p, hsa-miR-30c-1-3p, hsa-miR-4767, hsa-miR-335-5p, hsa-miR-503-5p, hsa-miR-18a-5p, hsa-miR-330-3p, hsa-miR-4793-3p, hsa-miR-4691-5p, hsa-miR-589-5p, hsa-miR-124-3p, hsa-miR-5011-5p, hsa-miR-3189-3p, hsa-miR-4778-3p, hsa-miR-8085, hsa-miR-194-3p, hsa-miR-3129-3p,
hsa-miR-3161, hsa-miR-4524b-3p, hsa-miR-451b, hsa-miR-497-5p, hsa-miR-6501-3p, hsa-miR-4252, hsa-miR-196b-5p, hsa-miR-4318, hsa-miR-423-5p, hsa-miR-129-2-3p, hsa-miR-193b-3p, hsa-miR-19a-3p, hsa-miR-6788-5p, hsa-miR-6849-3p, hsa-miR-651-3p, hsa-miR-502-5p, hsa-miR-3714, hsa-miR-578, hsa-miR-6778-5p, hsa-miR-5583-5p, hsa-miR-766-3p, hsa-miR-5580-3p, hsa-miR-526b-5p, hsa-miR-6508-5p, hsa-miR-21-5p,
hsa-miR-514a-3p, hsa-miR-6845-3p, hsa-miR-190a-3p, hsa-miR-205-3p, hsa-miR-6770-5p, hsa-miR-518a-5p, hsa-miR-922, hsa-miR-3688-3p, hsa-miR-6792-5p, hsa-miR-6715b-3p, hsa-miR-3910, hsa-miR-449b-5p, hsa-miR-3116, hsa-miR-6809-3p, hsa-miR-203a-3p, hsa-miR-627-3p, hsa-miR-513c-5p, hsa-miR-4524b-5p, hsa-miR-424-5p, hsa-miR-195-5p, hsa-miR-103b, hsa-miR-656-3p, hsa-miR-18b-5p, hsa-miR-34c-5p, hsa-miR-7852-3p,
hsa-miR-5683, hsa-miR-224-3p, hsa-miR-18a-3p, hsa-miR-6867-3p, hsa-miR-3668, hsa-miR-6720-5p, hsa-miR-7114-5p, hsa-miR-4468, hsa-miR-6792-3p, hsa-miR-409-3p, hsa-miR-1324, hsa-miR-196a-5p, hsa-miR-3651, hsa-miR-129-1-3p, hsa-miR-1277-5p, hsa-miR-615-3p, hsa-miR-4635, hsa-miR-26b-5p, hsa-miR-527, hsa-miR-4662a-3p, hsa-miR-6838-5p, hsa-miR-2278, hsa-miR-4524a-5p, hsa-miR-1229-3p, hsa-miR-483-3p,
hsa-miR-34a-5p, hsa-miR-4439, hsa-miR-6083, hsa-miR-212-5p, hsa-miR-520f-5p, hsa-miR-20b-3p, hsa-miR-6735-5p, hsa-miR-6779-3p, hsa-miR-339-5p, hsa-miR-6878-5p, hsa-miR-421, hsa-miR-4768-5p, hsa-miR-4422, hsa-miR-1470, hsa-miR-3675-3p, hsa-miR-4668-5p, hsa-miR-3190-3p, hsa-miR-3166, hsa-miR-3137, hsa-miR-410-3p, hsa-miR-4652-3p, hsa-miR-3614-5p, hsa-miR-192-5p, hsa-miR-1-3p, hsa-miR-383-3p,
hsa-miR-4686, hsa-miR-132-3p, hsa-miR-3924, hsa-miR-15b-5p, hsa-miR-128-3p, hsa-miR-4667-3p, hsa-miR-8067, hsa-miR-4687-5p, hsa-miR-1227-3p, hsa-miR-7703, hsa-miR-514b-5p, hsa-miR-15a-5p, hsa-miR-514b-3p, hsa-miR-4657, hsa-miR-5093, hsa-miR-4632-5p, hsa-miR-3692-3p, hsa-miR-4684-5p, hsa-miR-4645-3p, hsa-miR-4503, hsa-miR-4436b-3p, hsa-miR-6833-5p, hsa-miR-6731-5p, hsa-miR-877-3p, hsa-miR-7843-5p,
hsa-miR-6500-3p, hsa-miR-6516-3p, hsa-miR-506-3p, hsa-miR-5680

microRNA set: SRP-dependent cotranslational protein targeting to membrane (GO:0006614)
